brain-derived neurotrophic factor binding
Macaca mulatta, Gene Ontology annotations

Binding to brain-derived neurotrophic factor.

Identifier: GO:0048403
Synonyms: BDNF binding
Parent terms: is a neurotrophin binding
Aspect: molecular function
Evidence codes: IBA biological aspect of ancestor; IEA electronic annotation

Genes annotated directly (2):
- FSTL4 (follistatin like 4): enables, IEA
- NTRK2 (neurotrophic receptor tyrosine kinase 2): enables, IBA; IEA
